# conditioned

Organism: Homo sapiens
Source: Harmonizome dataset GeneRIF Biological Term Annotations
Set type: biological term
Association: gene-biological term associations from literature-supported statements describing functions of genes
Measurement: association by literature curation

Genes (83):
- CASR (calcium sensing receptor)
- NOTCH1 (notch receptor 1)
- STAT3 (signal transducer and activator of transcription 3)
- SLC6A4 (solute carrier family 6 member 4)
- VEGFA (vascular endothelial growth factor A)
- BCL2 (BCL2 apoptosis regulator)
- BDNF (brain derived neurotrophic factor)
- IL6 (interleukin 6)
- TNFAIP6 (TNF alpha induced protein 6)
- MIR124-1 (microRNA 124-1)
- PGLYRP1 (peptidoglycan recognition protein 1)
- DRD1 (dopamine receptor D1)
- MIF (macrophage migration inhibitory factor)
- HMGB1 (high mobility group box 1)
- LTB4R (leukotriene B4 receptor)
- SELE (selectin E)
- HSPA4 (heat shock protein family A (Hsp70) member 4)
- HTRA4 (HtrA serine peptidase 4)
- TGFA (transforming growth factor alpha)
- FOS (Fos proto-oncogene, AP-1 transcription factor subunit)
- LGALS3 (galectin 3)
- MAPK3 (mitogen-activated protein kinase 3)
- ICAM1 (intercellular adhesion molecule 1)
- CCL5 (C-C motif chemokine ligand 5)
- PROCR (protein C receptor)
- GDF3 (growth differentiation factor 3)
- APP (amyloid beta precursor protein)
- MMP7 (matrix metallopeptidase 7)
- PRKAB1 (protein kinase AMP-activated non-catalytic subunit beta 1)
- HSPBP1 (HSPA (Hsp70) binding protein 1)
- IGFBP7 (insulin like growth factor binding protein 7)
- DUSP1 (dual specificity phosphatase 1)
- NOS2 (nitric oxide synthase 2)
- SPARC (secreted protein acidic and cysteine rich)
- SFN (stratifin)
- PTCH1 (patched 1)
- VCAM1 (vascular cell adhesion molecule 1)
- CXCL8 (C-X-C motif chemokine ligand 8)
- GABRA4 (gamma-aminobutyric acid type A receptor subunit alpha4)
- CTSD (cathepsin D)
- CNR1 (cannabinoid receptor 1)
- EDN1 (endothelin 1)
- AKT1 (AKT serine/threonine kinase 1)
- SERPINF1 (serpin family F member 1)
- CMYA5 (cardiomyopathy associated 5)
- CXCL12 (C-X-C motif chemokine ligand 12)
- GPHA2 (glycoprotein hormone subunit alpha 2)
- VCP (valosin containing protein)
- S100A4 (S100 calcium binding protein A4)
- CXCL5 (C-X-C motif chemokine ligand 5)
- CXCL1 (C-X-C motif chemokine ligand 1)
- PPP2CA (protein phosphatase 2 catalytic subunit alpha)
- APOE (apolipoprotein E)
- CXCL14 (C-X-C motif chemokine ligand 14)
- TNFRSF9 (TNF receptor superfamily member 9)
- SOD1 (superoxide dismutase 1)
- DISC1 (DISC1 scaffold protein)
- CD38 (CD38 molecule)
- TMPRSS4 (transmembrane serine protease 4)
- CASP3 (caspase 3)
- ADAMTS7 (ADAM metallopeptidase with thrombospondin type 1 motif 7)
- GPHB5 (glycoprotein hormone subunit beta 5)
- H4C16 (H4 histone 16)
- ADAMTS2 (ADAM metallopeptidase with thrombospondin type 1 motif 2)
- MAPK1 (mitogen-activated protein kinase 1)
- FBN1 (fibrillin 1)
- PTPRN2 (protein tyrosine phosphatase receptor type N2)
- PTH (parathyroid hormone)
- PPARG (peroxisome proliferator activated receptor gamma)
- THBD (thrombomodulin)
- IGFBP1 (insulin like growth factor binding protein 1)
- PLAU (plasminogen activator, urokinase)
- ADAM12 (ADAM metallopeptidase domain 12)
- DRD2 (dopamine receptor D2)
- TNF (tumor necrosis factor)
- IL12B (interleukin 12B)
- BAX (BCL2 associated X, apoptosis regulator)
- SERPINE1 (serpin family E member 1)
- MIR29A (microRNA 29a)
- TCF3 (transcription factor 3)
- CCL2 (C-C motif chemokine ligand 2)
- NOS3 (nitric oxide synthase 3)
- TAAR1 (trace amine associated receptor 1)
